Congenital Hydronephrosis
Homo sapiens, Harmonizome dataset DisGeNET Gene-Disease Associations

Link: https://www.disgenet.org/browser/0/1/0/C0266316
Set type: disease
Association: gene-disease associations curated from genetic association studies
Measurement: genetic association by data aggregation from genome-wide association and other genetic association studies

Genes (13):
MINDY4, UPK2, GLI3, ATP5F1B, DLG1, NTN1, AQP1, SEMA3A, TGFB1, TSHZ3, FOXL2, EGF, EDN1
